# Lung_Falvella08_85genes

Organism: Homo sapiens
Source: GeneSigDB
Tissue: Lung
Study organism: Human
Platform: affy_U133Plus2
Source paper: PMID 17724461, Table21

Table 2. List of 85 genes whose transcript levels showed the highest coefficient of variation and 4-fold differences among samples Abbreviations: ADCA  adenocarcinoma; ANOVA  analysis of variance. * P<0.1  ANOVA analysis on log2-transformed data. a Normalized fold-change.

Genes (65):
IL6ST, TOP1, APOL6, STC1, HOXC8, SOD2, SEC61A1, FKBP5, PRKG1, HAS1, NFASC, UFM1, USP10, RAB12, FER, CTNNA1, B3GNT5, EPAS1, HSPD1, GABPB2, CCL20, IGLJ3, MATR3, BTG2, AGTR2,
C1S, EIF1, ADGRF1, IQGAP1, MVD, MAT2A, SRPRA, ACTR2, RASEF, AQP4, ZNF649, ANK2, SUPT16H, ZFP36L2, MYH11, AZGP1, DDX3X, MET, PGS1, ADAMTS1, AHRR, RHOB, ENG, FUS, MAPKAPK2,
SERPINB2, ITLN1, DUSP1, FOLH1, CYP1A1, SERPINE1, CAMKK2, FGG, NR4A3, MCL1, ATP6V0D2, WDR1, TTC3, RNF125, ITGB6
